# Casparian strip (GO:0048226)

Organism: Arabidopsis thaliana
Source: miEAA, GO Annotations indirect mature

microRNAs (1):
ath-miR408-3p
